Uncharacterized 4 iModulon
Bacillus subtilis 168, iModulonDB, dataset nicolas

Function: Contains many poorly characterized RNAs with noisy activity 
Category: Uncharacterized
Method: independent component analysis of an RNA expression compendium
Expression variance explained: 1.21%

Member genes:
- S1 (new_1_148): 5'UTR of dnaA
- S2 (new_24_297_c): independent transcript
- yaaC (BSU_00080): unknown [Function unknown]
- S9 (new_17238_17833_c): independent transcript
- S23 (new_45224_45399_c): 5'UTR of abrB
- S117 (new_347670_349525_c): independent transcript
- S144 (new_490527_490638_c): independent transcript
- S145 (new_490639_490854): independent transcript
- ydhU/2 (BSU_05899): unknown
- ydzT/1 (BSU_06033): unknown
- ydzT/2 (BSU_06034): unknown
- ydzT/3 (BSU_06036): unknown
- yfmA (BSU_07540): unknown
- S261 (new_827843_827923): intergenic region
- yflD (BSU_07720): unknown
- ygzC (BSU_08779): unknown
- S309 (new_961009_961338): independent transcript
- sscA (BSU_09958): small spore protein
- S347 (new_1071489_1071740): 3'UTR of sscA
- S349 (new_1071742_1072225): 3'UTR of sscA
- yhzF (BSU_10009): unknown
- S362 (new_1097952_1098088_c): intergenic region
- yhfH (BSU_10230): unknown [Function unknown]
- yjzB (BSU_11320): spore coat protein [Function unknown]
- yizD (BSU_11549): unknown [Function unknown]
- S441 (new_1276876_1277061_c): intergenic region
- cotT (BSU_12090): spore coat protein (inner)
- ylzH (BSU_15069): unknown
- S666 (new_1925540_1925623_c): intergenic region
- sspO (BSU_17990): small acid-soluble spore protein (minor)
- S671 (new_1932502_1932632): 5'UTR of yneT
- S680 (new_2002172_2002505): 5'UTR of iseA
- yozX (BSU_18899): unknown
- S743 (new_2100391_2100457_c): 5'UTR of yozC
- S794 (new_2217691_2217966_c): intergenic region
- S804 (new_2246149_2246571): 3'UTR of yomM
- S869 (new_2401843_2402036): independent transcript
- S873 (new_2409565_2409634): 5'UTR of fer
- S877 (new_2415264_2415371): independent transcript
- S923 (new_2549645_2549774): 5'UTR of yqhH
- S950 (new_2600050_2600154): 5' of S950
- S974 (new_2664534_2664730): 5' of S975
- S982 (new_2692852_2692932_c): intergenic region
- S1082 (new_2930783_2931047): independent transcript
- S1136 (new_3036310_3036529_c): independent transcript
- S1180 (new_3170472_3171891): independent transcript
- S1183 (new_3182591_3182678_c): 5'UTR of yuaF
- S1188 (new_3194349_3194635): 3'UTR of yubC
- S1199 (new_3224752_3224810): 5'UTR of yuzA
- S1203 (new_3227502_3227580): 5'UTR of yugF
- S1227 (new_3276604_3276710): independent transcript
- S1236 (new_3299590_3299699): independent transcript
- S1294 (new_3465665_3466067_c): 3'UTR of sdpI
- S1295 (new_3466069_3466155_c): 3'UTR of sdpI
- S1296 (new_3466157_3466342_c): 3'UTR of sdpI
- S1401 (new_3744236_3744320_c): 5'UTR of ywpB
- ywmA (BSU_36790): unknown [Function unknown]
- S1528 (new_4084590_4084742_c): 5'UTR of iolA
- S1541 (new_4121082_4121165_c): 3'UTR of bglA
- S1562 (new_4167624_4168153): intergenic region
- S1574 (new_4198071_4198574): independent transcript
- S1583 (new_4215473_4215670): independent transcript
